Gene list: PMC4773729 F2
Species: Homo sapiens
Database: Enrichr library PFOCR Pathways 2023
Study: PMC4773729
Set type: genes read from a pathway figure of a published paper
Resource: https://pfocr.wikipathways.org/

Genes (11):
- EPO (erythropoietin)
- IL21 (interleukin 21)
- JAK1 (Janus kinase 1)
- JAK2 (Janus kinase 2)
- JAK3 (Janus kinase 3)
- STAT1 (signal transducer and activator of transcription 1)
- STAT3 (signal transducer and activator of transcription 3)
- STAT4 (signal transducer and activator of transcription 4)
- STAT6 (signal transducer and activator of transcription 6)
- TPO (thyroid peroxidase)
- TYK2 (tyrosine kinase 2)
